Organism: Mus musculus
Source: Gene Ontology annotations
Aspect: biological process
Evidence codes: IMP mutant phenotype

Genes annotated directly (2):
- Plcg2 (phospholipase C, gamma 2): involved in, IMP (occurs in dendritic cell; part of response to yeast; part of antifungal innate immune response) PMID:19136564
- Syk (spleen tyrosine kinase): involved in, IMP (occurs in dendritic cell; part of innate immune response) PMID:19136564

Further genes annotated to more specific terms (8):
- Clec4n (C-type lectin domain family 4, member n)
- Clec7a (C-type lectin domain family 7, member a)
- Klrd1 (killer cell lectin-like receptor, subfamily D, member 1)
- Klre1 (killer cell lectin-like receptor family E member 1)
- Klri1 (killer cell lectin-like receptor family I member 1)
- Klri2 (killer cell lectin-like receptor family I member 2)
- Klrk1 (killer cell lectin-like receptor subfamily K, member 1)
- Tyrobp (TYRO protein tyrosine kinase binding protein)

GO term: cellular response to lectin
Any process that results in a change in state or activity of a cell (in terms of movement, secretion, enzyme production, gene expression, etc.) as a result of a lectin stimulus. A lectin is a carbohydrate-binding protein, highly specific for binding sugar moieties.
Identifier: GO:1990858
Parent terms: is a response to lectin
Child terms with annotated genes: stimulatory C-type lectin receptor signaling pathway (10)
